# positive regulation of substrate adhesion-dependent cell spreading

Organism: Homo sapiens
Source: Gene Ontology annotations
Aspect: biological process
Evidence codes: HMP high-throughput mutant phenotype; IBA biological aspect of ancestor; IDA direct assay; IEA electronic annotation; IGI genetic interaction; IMP mutant phenotype; ISS sequence or structural similarity; NAS non-traceable author statement

Any process that activates or increases the frequency, rate or extent of substrate adhesion-dependent cell spreading.

Genes annotated directly (35):
- ABL1 (ABL proto-oncogene 1, non-receptor tyrosine kinase): involved in, IMP PMID:24863063
- APOA1 (apolipoprotein A1): involved in, IDA (occurs in smooth muscle cell) PMID:23726972
- ARHGEF7 (Rho guanine nucleotide exchange factor 7): involved in, HMP (part of fibroblast) PMID:21423176
- C1QBP (complement C1q binding protein): involved in, IMP PMID:11859136
- CALR (calreticulin): involved in, IMP PMID:11859136
- CARMIL1 (capping protein regulator and myosin 1 linker 1): involved in, IMP PMID:16054028; IEA
- CASS4 (Cas scaffold protein family member 4): involved in, IMP PMID:18256281
- CDC42 (cell division cycle 42): involved in, IDA PMID:11807099
- CIB1 (calcium and integrin binding 1): involved in, IDA PMID:11756406
- CRK (CRK proto-oncogene, adaptor protein): involved in, IMP PMID:19004829; IEA
- CRKL (CRK like proto-oncogene, adaptor protein): involved in, IMP PMID:19004829; IEA
- CSPG5 (chondroitin sulfate proteoglycan 5): involved in, ISS
- DOCK1 (dedicator of cytokinesis 1): involved in, IMP PMID:19004829
- DOCK5 (dedicator of cytokinesis 5): involved in, IMP PMID:19004829
- FERMT2 (FERM domain containing kindlin 2): involved in, IGI with ILK PMID:30254023
- FGA (fibrinogen alpha chain): involved in, NAS PMID:24041635
- FGB (fibrinogen beta chain): involved in, NAS PMID:24041635
- FGG (fibrinogen gamma chain): involved in, NAS PMID:24041635
- FLNA (filamin A): involved in, IMP PMID:18177638
- HPSE (heparanase): involved in, IMP PMID:12773484
- HTN1 (histatin 1): involved in, IDA PMID:25903106
- ILK (integrin linked kinase): involved in, IGI with FERMT2 PMID:30254023
- MDK (midkine): involved in, ISS; IEA
- MYADM (myeloid associated differentiation marker): involved in, IMP PMID:21325632
- MYOC (myocilin): involved in, IDA PMID:18855004
- NEDD9 (neural precursor cell expressed, developmentally down-regulated 9): involved in, IMP PMID:18256281
- NRP1 (neuropilin 1): involved in, IMP PMID:24863063
- OLFM4 (olfactomedin 4): involved in, IDA PMID:16566923
- P4HB (prolyl 4-hydroxylase subunit beta): involved in, IMP (occurs in bone marrow cell) PMID:24415753
- RAC1 (Rac family small GTPase 1): involved in, IDA PMID:23129259
- RAC3 (Rac family small GTPase 3): involved in, IDA PMID:11756406
- RREB1 (ras responsive element binding protein 1): involved in, IMP (occurs in mammary gland epithelial cell) PMID:18394891
- S100A10 (S100 calcium binding protein A10): involved in, IMP PMID:23129259
- TESK1 (testis associated actin remodelling kinase 1): involved in, IMP PMID:15584898
- TRIOBP (TRIO and F-actin binding protein): acts upstream of or within, IDA PMID:11148140 | involved in, IBA

Genes annotated directly: involved in, IEA (5):
- UNC13D (unc-13 homolog D)
- HAS2 (hyaluronan synthase 2)
- GSK3A (glycogen synthase kinase 3 alpha)
- DAB2 (DAB adaptor protein 2)
- GSK3B (glycogen synthase kinase 3 beta)

Complexes and other annotated entities (1):
- Heparanase complex: involved in, IMP PMID:12773484

Identifier: GO:1900026
Synonyms: positive regulation of cell spreading during cell substrate adhesion; positive regulation of substrate adhesion dependent cell spreading; up regulation of cell spreading during cell substrate adhesion; up regulation of substrate adhesion dependent cell spreading
Parent terms: is a positive regulation of cell-substrate adhesion; is a regulation of substrate adhesion-dependent cell spreading
Regulates: positively regulates substrate adhesion-dependent cell spreading
